# BL2791 (PTEN)

Organism: Homo sapiens
Source: Harmonizome dataset NURSA Protein Complexes
Set type: protein complex
Association: protein-protein complex associations by identification of protein in complex recovered using IP-MS
Measurement: protein complex by immuno-precipitation followed by mass spectrometry

Genes (436):
C4A, DLST, AHCTF1, SLC25A5, PBRM1, PRDX1, SPAG5, SMARCA1, HNRNPUL2, PPP5C, ARHGEF2, ENPP2, SYNCRIP, CHD4, HSPA2, RFC3, HRNR, UBQLN1, TOP2B, ACTG2, SMC2, KLHDC10, EPRS1, HSD17B10, TUFM,
EIF4A3, MYCBP2, RPS3, PLEC, TKT, RBM12, DSP, PARP1, SPTBN1, ERLIN2, MED4, API5, PPIB, UBAP2L, DCTN4, PGK1, ACTR10, YWHAG, MYBBP1A, PDHX, UBC, MTA2, ACTR1A, HLTF, KHSRP,
RUVBL2, TAF10, H2AC12, H2BC10, ANXA1, RBM39, RPN1, WRNIP1, HNRNPA1, HNRNPAB, IPO5, RAVER1, DOCK8, GTF2H4, LYZ, NPM1, RPL13, RARS1, SF3B1, SAMD1, DDB1, CNOT1, HSP90AA1, CNOT12, NUP107,
CUL1, GAPDH, RANBP2, ACTG1, TPR, MAP2K2, SEPTIN2, RPRD2, PGK2, MAGED2, RALY, HSPA6, EXOSC10, TOX3, UTP14A, MDH2, NSUN2, TUBA3E, PRRC2C, HSPA4, SF3B3, VIM, HCFC1, LRPPRC, DIDO1,
TUBA4A, BABAM2, TUBB6, SLC25A13, TTK, CPSF1, UBA52, HSPD1, LRCH3, CLASP1, TOP2A, NOP58, PTEN, CDC42EP4, HNRNPH1, UQCRC2, IQGAP1, HNRNPK, SRRM2, EP400, HSPA1L, TOP1, BCKDHA, PCBP2, RCN1,
HDAC2, DYNC1H1, TRIM28, TUBA1C, PSME3, BAZ1B, OGDH, NOL7, LMNA, DDX27, H2AZ2, ZNF326, LDHA, HNRNPC, YWHAB, DCTN1, OSBP, EPPK1, RPS4Y1, G3BP1, TUBB, PDHB, GTF2I, PSMC6, DDX3Y,
ELAVL1, PRPF40A, CDK9, HSPA8, KIF23, DDX17, SEPTIN10, SF3A1, KIF2C, TPX2, ATAD2, ATP2A2, HNRNPD, SRRM1, DOCK7, IMMT, RPL19, NUSAP1, LMNB2, VDAC2, SNRNP40, TRIM21, WDR36, PDHA1, CHD3,
CCT3, DNTTIP2, TCOF1, HNRNPR, CAPZB, SYMPK, MATR3, TRRAP, PFKP, U2SURP, EBNA1BP2, GTF3C1, RPS8, ALPI, RPS13, BUB3, EIF4A1, HNRNPA0, ACTC1, ATL3, FIP1L1, RPS14, TPI1, PHB2, SMARCA4,
TRIP13, LMNB1, PPP1R10, RUVBL1, HNRNPU, DBT, PHB1, INCENP, ILF2, DHX9, MARS1, MSH2, RPL21, ATG9A, SMARCA5, NOP56, RFC5, XPO4, CCT7, IARS1, ABRAXAS2, ADAR, DCD, NOLC1, NUP85,
ACAP2, HSPB1, CTDSPL2, FUS, TANC1, NOL6, PUM1, H2BC21, EFTUD2, ACTL6A, TUBB2A, TUBB4B, GCN1, RBBP4, KGD4, DDX39A, NCOR1, DLD, SNRNP200, ACTR1B, KIF22, ACTB, LARS1, CANX, KPNA2,
MAD1L1, RBMXL1, XRCC6, AFG3L2, CKAP4, HADHA, RBM14, C4B, HSPA1A, LDHB, DDX46, NUP153, CPS1, MKI67, H2BC13, SPTAN1, CDC5L, HELLS, PHF14, EEF1D, HNRNPA3, MIA3, CCT4, WDHD1, CD2BP2,
TUBB7P, H4C1, DLAT, EIF2S1, DIAPH3, NUP93, SFPQ, RFC4, RPL7, DCTN3, COPZ1, CPSF2, SLC7A5, E4F1, RAD50, SMC3, RBM25, SET, FLNA, CAP1, LAS1L, EEF1A2, PHGDH, CCT6A, RFC1,
HSPA9, HNRNPA2B1, TOPBP1, ANLN, YWHAE, LCN1, SMARCB1, CCAR2, EMD, PHF8, HSPA1B, CCT2, SEPTIN9, PTBP1, HSP90AB1, HSP90B1, FBXO45, DPF2, PUM3, GATAD2B, MAP4, RFC2, DNAH17, RBMX, H3-3A,
CHD8, SEC16A, SMC1A, PRPF19, HNRNPM, EIF4G1, FASN, ZNF24, MCM7, DDX21, DDX52, WDR5, GMNN, MSH6, DNAJA1, ANXA2, RAN, PRPF8, ATAD3A, PRKDC, PCBP1, HDAC1, PKM, ALDH18A1, SEPTIN7,
CKAP5, XRCC5, ENO1, ATP5F1B, RPLP0, CDCA5, EEF1A1, SLTM, PRPF6, ZNF462, NUP210, NUMA1, KARS1, JUP, FEN1, KIF11, DSG1, MACROH2A1, TMPO, EEF1G, NUCLEOLIN, MTCL1, ATP5F1A, KTN1, ALDOA,
RRBP1, CSTA, PPP1CA, RACGAP1, EWSR1, BABAM1, CCT8, CCDC86, RRM2, DOCK6, SFXN1, WDR82, TAGLN2, NOC2L, NDRG1, H2AC8, RFX5, RRP1B, CLTC, TUBB3, TUBA1B, RIF1, DDX10, DCTN2, TOR1AIP1,
PRC1, FOCAD, POLDIP3, DUSP23, VARS1, DDX23, DDX5, ATP5F1C, RANGAP1, KIFC1, OGDHL, KIF14, HSPA5, PLIN3, RPS27A, CLASP2, FCHSD2, CAPZA1, PACSIN2, BRCC3, DDX3X, PRDX2, KPNB1, AHNAK, CCAR1,
TARDBP, SRP14, UTP6, RPS3A, NONO, U2AF1, UBA1, NUP205, HECTD3, EIF4A2, CTTN
